Organism: Homo sapiens
Source: Enrichr library CellMarker Augmented 2021
Set type: marker genes of a cell type
Resource: http://biocc.hrbmu.edu.cn/CellMarker/

Genes (96):
NALCN, LIX1L, MAP4K4, PEAK1, STXBP1, ZEB1, GLIS3, FGF5, KIF3C, MAP1B, GABRB1, BEND6, MAP3K12, SYNJ2, AFAP1, AKT3, CHN1, KCNH1, SPTAN1, NAV3, DRP2, SPTBN1, AAK1, FRMPD4, RASGRF2,
NEGR1, PRKCA, EPHA5, STX1B, ZHX3, FGF1, CLIP3, SYNE1, APC, KIRREL3, DPYSL2, KIF5A, PNMA2, SYT11, SHC3, PCDH9, DCLK2, KIAA1755, HTR2A, RGS4, CEND1, AK5, ROCK2, CCDC88A, DGKI,
MAP1A, NECTIN3, DOK6, SLC7A14, AKAP11, PDE1C, C11orf87, SATB2, ZNF365, DLG4, HABP4, BACE1, PDE7B, KCTD16, HHIP, KATNAL1, FMN2, DNM1, CDH2, IL6ST, RGS7, DNM3, SCN8A, GFAP, C10orf90,
MACF1, SACS, ARHGAP21, SNPH, MPRIP, MTCL3, CSDC2, PITPNM2, ANKH, SYNM, SNAP25, SCN2A, ZC3H12B, FGF2, SHANK1, SPOCK1, CNTNAP1, DPY19L1, HECW1, GRIA3, DKK3

Gene set: Bipolar cell:Eye
